decreased cellular cAMP level
Schizosaccharomyces pombe, PomBase single-locus phenotype annotations

A cell phenotype in which the amount of cyclic AMP measured in a cell is lower than normal.

Identifier: FYPO:0001660
Synonyms: decreased cellular cyclic AMP level; reduced cellular cAMP level
Parent terms: is a decreased level of substance in cell; is a altered cellular cAMP level
Child terms with annotated genes: decreased cellular cAMP level during glucose starvation (1); decreased cellular cAMP level during cellular response to glucose stimulus (8); cAMP absent from cell (1)

Genes whose perturbation gives this phenotype (6):
- cgs2 (dual-specifity cAMP/cGMP phosphodiesterase Cgs2): cgs2+ (wild_type, Overexpression, Substance quantification) PMID:1318497
- cyr1 (adenylate cyclase): git2-1 (partial_nucleotide_deletion, Not assayed or wild type, Substance quantification) PMID:1849107; git2-13 (unknown, Not assayed or wild type, Substance quantification) PMID:1849107
- gpa2 (heterotrimeric G protein alpha-2 subunit Gpa2): gpa2delta (deletion, Substance quantification) PMID:11461899
- pat1 (serine/threonine protein kinase Ran1/Pat1): pat1-114 (amino_acid_mutation, Not assayed or wild type, Substance quantification) PMID:3870979
- rad24 (14-3-3 protein Rad24): rad24-E185K (amino_acid_mutation, Not assayed or wild type, Substance quantification) PMID:37788281
- stm1 (G-protein-coupled receptor Stm1): stm1+ (wild_type, Overexpression, Substance quantification) PMID:11461899

Further genes annotated to more specific terms (6):
git1 git3 git5 git7 hsp90 pka1
